Wallenberg syndrome
Homo sapiens, Enrichr library Rare Diseases AutoRIF ARCHS4 Predictions

Set type: genes associated with a disease
Resource: https://amp.pharm.mssm.edu/geneshot/

Genes (200):
A1CF, A2M, ABCB11, ABCB4, ABCC6, ABCG5, ABCG8, ACAA1, ACOX2, ACSM2B, ACSM5, ADH1A, ADH1B, ADH4, ADH6, AFM, AGT, AGXT, AGXT2, AHSG, AKR1C4, ALB, ALDH1L1, ALDH2, ALDH4A1,
AMBP, AMDHD1, ANG, ANGPTL3, AOX1, APCS, APOA2, APOA5, APOC1, APOC2, APOC3, APOC4-APOC2, APOF, APOH, APOM, ARG1, ARHGEF10L, ASGR1, ASGR2, ASL, ATRN, BAAT, BHMT2, BOK, C1R,
C1RL, C1S, C2, C2orf72, C3, C3P1, C4A, C4B, C4BPA, C5, C6, C8A, C8B, C8G, C9, CES1, CFB, CFH, CFHR2, CFHR3, CFHR4, CFHR5, CFI, CPB2, CPN1,
CYP27A1, CYP2C8, CYP2C9, CYP2D6, CYP2E1, CYP4A11, CYP4A22, CYP4F2, CYP8B1, DPYS, EPHX1, F11, F12, F13B, F2, F5, F7, F9, FCN2, FGA, FGB, FGG, FGL1, FMO3, FMO5,
FTCD, G6PC1, GCKR, GJB1, GLTPD2, GLUD1, GLYAT, GLYCTK, GPT, GYS2, H6PD, HAO1, HAO2, HGD, HGFAC, HNF4A, HP, HPD, HPN, HPR, HPX, HSD17B6, INHBC, ITIH1, ITIH2,
ITIH3, ITIH4, KNG1, LDHD, LPA, LRP1, MAOB, MASP2, MAT1A, MBL2, MLXIPL, MST1, MST1P2, MTARC2, MTND4P20, NR1H4, NR1I2, NUCB1, OAF, ORM1, ORM2, OTC, PAH, PC, PCK1,
PCK2, PCYT2, PGLYRP2, PLG, PLGLB2, PON1, POR, PPP6R2, PROC, PRODH2, RBP4, RETSAT, RGN, RP4-608O15.3, RP5-966M1.6, RRBP1, SAA4, SDS, SEC16B, SELENOP, SERPINA1, SERPINA11, SERPINA4, SERPINA5, SERPINA7,
SERPINC1, SERPIND1, SERPINF1, SERPINF2, SERPING1, SLC22A1, SLC22A7, SLC25A47, SLC2A2, SLC38A3, SLC39A14, SLCO1B1, SMLR1, TAT, TDO2, TF, TM4SF5, TMPRSS6, TMT1A, UGT1A4, UGT2B10, UGT2B4, UGT2B7, UROC1, VTN
